replication fork processing
Homo sapiens, Harmonizome dataset GO Biological Process Annotations 2015

The process in which a DNA replication fork that has stalled (due to DNA damage, DNA secondary structure, bound proteins, dNTP shortage, or other causes) is repaired and replication is restarted. (Gene Ontology, GO_0031297)

Link: http://amigo.geneontology.org/amigo/term/GO:0031297
Set type: biological process

Genes (13):
STRA13 ALYREF MMS22L WRN TONSL FANCM BLM THOC1 ATRX ZRANB3 SMARCAL1 PRIMPOL SETMAR
